Organism: Homo sapiens
Source: Probes & Drugs

Targets (8):
- CASP6 (caspase 6): biochemical pActivity 4.66
- FBXO3 (F-box protein 3): biochemical pActivity 5.15
- GAA (alpha glucosidase): biochemical pActivity 4.7
- KDM4E (lysine demethylase 4E): biochemical pActivity 5.0
- KMT2A (lysine methyltransferase 2A): biochemical pActivity 4.9
- L3MBTL1 (L3MBTL histone methyl-lysine binding protein 1): biochemical pActivity 4.55
- MAPT (microtubule associated protein tau): biochemical pActivity 4.62
- MEN1 (menin 1): biochemical pActivity 4.9

Compound: Perval
